Organism: Rattus norvegicus
Source: Gene Ontology annotations
Aspect: biological process
Evidence codes: IEP expression pattern

Genes annotated directly (1):
- Id1 (inhibitor of DNA binding 1): involved in, IEP PMID:11600477

GO term: cell-abiotic substrate adhesion
The attachment of a cell to an underlying abiotic (non-living) substrate via adhesion molecules.
Identifier: GO:0036164
Parent terms: is a cell-substrate adhesion
